GO term: positive regulation of connective tissue growth factor production
Species: Mus musculus
Database: Gene Ontology annotations
Description: Any process that activates or increases the frequency, rate, or extent of connective tissue growth factor production.
Identifier: GO:0032723
Synonyms: positive regulation of CCN2 production; positive regulation of CTGF production; positive regulation of Fisp12 production; positive regulation of Hcs24 production; positive regulation of hypertrophic chondrocyte-specific gene product 24 production; positive regulation of IGFBP8 production
Parent terms: is a positive regulation of cytokine production; is a regulation of connective tissue growth factor production
Regulates: positively regulates connective tissue growth factor production
Aspect: biological process
Evidence codes: ISO sequence orthology

Genes annotated directly (1):
- Rock2 (Rho-associated coiled-coil containing protein kinase 2): involved in, ISO
